Disease: classic dopamine transporter deficiency syndrome
Species: Danio rerio
Database: Alliance of Genome Resources disease annotations
Description: A dopamine transporter deficiency syndrome characterized by infantile onset of chorea, dystonia, ballismus, and orolingual dyskinesia followed by progressive parkinsonism-dystonia that has material basis in homozygous or compound heterozygous mutation in the SLC6A3 gene on chromosome 5p15.33. Another distinct feature is an elevated homovanillic acid to hydroxyindoleacetic acid ratio in cerebrospinal fluid.
Identifier: DOID:0070489
Synonyms: classic DTDS; infantile parkinsonism-dystonia 1; PKDYS1
Parent terms: is a autosomal recessive disease; is a dopamine transporter deficiency syndrome
Evidence codes: IEA electronic annotation

Associated genes (2):
- slc6a2 (solute carrier family 6 member 2): implicated via orthology, IEA based on DAT (Dme)
- slc6a3 (solute carrier family 6 member 3): implicated via orthology, IEA based on DAT (Dme), SLC6A3 (Hsa)
